Organism: Homo sapiens
Source: Harmonizome dataset DisGeNET Gene-Phenotype Associations
Set type: phenotype
Association: gene-phenotype associations curated from genetic association studies
Measurement: genetic association by data aggregation from genome-wide association and other genetic association studies

Genes (16):
FGF8, FOXH1, NODAL, GLI2, SUFU, CDON, TGIF1, DISP1, DLL1, PTCH1, CRIPTO, FGFR1, GAS1, SIX3, ZIC2, SHH

Gene set: Midnasal Stenosis
Abnormal narrowing (stenosis) of the midnasal cavity, i.e., of the middle nasal meatus, which in neonates can cause respiratory distress. (Human Phenotype Ontology, HP_0010644)
Link: https://www.disgenet.org/browser/0/1/0/C1840238
